Sarcosine Oncometabolite Pathway
Homo sapiens, SMPDB, Enrichment Map gene sets

Identifier: SMP0002313

Genes (13):
- MAT2B (methionine adenosyltransferase 2 non-catalytic beta subunit)
- SLC44A2 (solute carrier family 44 member 2 (CTL2 blood group))
- BHMT (betaine--homocysteine S-methyltransferase)
- SLC44A1 (solute carrier family 44 member 1)
- CHDH (choline dehydrogenase)
- DMGDH (dimethylglycine dehydrogenase)
- MTR (5-methyltetrahydrofolate-homocysteine methyltransferase)
- SARDH (sarcosine dehydrogenase)
- ALDH7A1 (aldehyde dehydrogenase 7 family member A1)
- SHMT2 (serine hydroxymethyltransferase 2)
- SHMT1 (serine hydroxymethyltransferase 1)
- GNMT (glycine N-methyltransferase)
- MAT2A (methionine adenosyltransferase 2A)
